DCAMKL2 (doublecortin like kinase 2)
Homo sapiens, KEA3, The Kinase Library library

Content: substrates predicted from peptide-array kinase motifs

Predicted substrates (854):
ABCB1, ABCC4, ABCG2, ABL1, ABL2, ABRAXAS1, ACTA1, ACTA2, ACTB, ACTC1, ACTG1, ACTG2, ADD1, ADD2, ADD3, ADRA1A, ADRB2, AEBP2, AFAP1L2, AGAP2, AHCTF1, AHNAK, AKAP11, AKAP12, AKAP13,
AKAP9, AKNA, AKT1, ALDH5A1, ALKBH5, ALOX5, ANK2, ANK3, APAF1, APBB1, APBB2, APC, APOBEC3B, APOBEC3G, APP, APTX, AQP9, ARAP2, ARAP3, ARHGAP15, ARHGAP19, ARHGAP22, ARHGAP23, ARHGAP26, ARHGAP32,
ARHGAP35, ARHGAP39, ARHGAP45, ARHGDIA, ARHGEF10, ARHGEF17, ARHGEF18, ARHGEF2, ARHGEF26, ARHGEF28, ARHGEF7, ARMC1, ASH1L, ASPM, ASXL2, ATAD2, ATAD2B, ATF1, ATF7IP, ATG4B, ATOSB, ATP1A1, ATP1B4, ATP2B1, ATRX,
AURKB, AURKC, BAG6, BAZ2A, BAZ2B, BCL2L11, BCLAF1, BCR, BEST1, BICDL2, BLTP1, BLVRA, BMAL1, BMP2K, BMPER, BNC1, BOD1L1, BPTF, BRD1, BRD2, BRWD1, BSN, BTK, C2CD2, CABLES1,
CACNA1C, CAD, CAMK2A, CAMKK1, CAMKK2, CAMSAP2, CAPN2, CAPZB, CARD11, CARHSP1, CASKIN2, CASP9, CASR, CBX5, CCDC82, CCDC86, CCDC88A, CCDC88B, CCDC91, CCNY, CCNYL1, CCPG1, CCSER2, CCT7, CDC25A,
CDC26, CDC27, CDC42BPA, CDC5L, CDC73, CDCA2, CDCA7, CDK12, CDK13, CDK16, CDK17, CDK18, CDK9, CDKN1A, CDKN1B, CDR2L, CEBPB, CENPC, CENPL, CEP112, CEP170, CEP170B, CERK, CERT1, CETN1,
CETN2, CHD1, CHD4, CHEK1, CHERP, CHKB, CISD2, CLDN1, CLEC2L, CLK1, CLK2, CLK3, CLK4, CLSPN, COBLL1, CRACDL, CRACR2B, CREB1, CRYAB, CTBP1, CTCF, CTDP1, CTDSPL2, CTNND2, CTPS1,
CUL4A, CUX1, DAPP1, DCBLD1, DCLRE1C, DCPH1, DDA1, DDX20, DDX39A, DENND2C, DENND4C, DEPDC5, DGAT1, DGKZ, DHX15, DHX36, DIDO1, DISP2, DLC1, DLGAP1, DLGAP4, DMTN, DMXL1, DNAJC8, DOCK5,
DOCK6, DOCK7, DOCK8, DOP1A, DPH7, DRD3, DSN1, DST, DUOX1, DUSP7, DUSP9, E2F7, ECT2, EEF1A1, EEF1A2, EGFR, EHBP1, EI24, EIF2AK3, EIF2D, EIF2S2, ELAPOR1, ELFN1, ELFN2, EMSY,
ENAH, EP400, EPB41, EPB41L2, EPB41L4B, EPRS1, EPS15L1, EPS8L1, EPSTI1, ERBB2, EXOC2, EXOC7, EXPH5, EZH2, F11R, F2RL1, FAM47A, FAM53B, FANCA, FANCM, FARP2, FBH1, FGD6, FGF2, FHIP1B,
FIGNL1, FMNL2, FMNL3, FNDC3B, FNIP1, FOXO3, FRMD4B, FRMD8, GABRB1, GABRB2, GABRB3, GANAB, GAS2L1, GCLM, GEM, GEMIN5, GIT2, GJD2, GOLGA4, GPR15, GPR161, GPRIN3, GRIK1, GRIN1, GRIN2B,
GRIPAP1, GRK7, GRM7, GSK3A, GTF2I, GUCA1B, H2BC3, HCN1, HDLBP, HEATR3, HECTD1, HECTD4, HECW2, HEXIM1, HID1, HIRA, HIVEP2, HK2, HMGXB4, HNF4A, HNRNPC, HNRNPCL1, HNRNPCL2, HNRNPCL3, HNRNPCL4,
HNRNPL, HPRT1, HRH1, HSD17B11, HSPB7, HTT, ICAM3, IER2, IFI16, IGF1R, IL16, IL1A, IL9R, ILDR1, INCENP, INF2, INPP5D, INTS3, IQGAP2, IRF2BP2, IRF2BPL, IRS1, IRS2, IRS4, ISYNA1,
ITGB3BP, ITPR3, IWS1, JMJD6, JPH1, KCNB2, KCNH2, KCNJ1, KCNJ16, KCNK3, KCNK9, KCNMB4, KCNN2, KCNN3, KCNQ1, KCTD3, KDM1B, KIAA1614, KIAA1671, KIDINS220, KIF19, KIF23, KIF27, KIF2A, KIF2C,
KIF4A, KLC2, KLF2, KLF4, KMT2A, KMT2B, KMT2D, KNL1, KRAS, KRI1, LARP1, LARP4B, LIMD2, LIMK2, LMO7, LNX1, LPAR1, LPCAT2, LRCH3, LRCH4, LRFN1, LRIF1, LRP2, LRRC8A, LTV1,
LYL1, LYST, MACF1, MAK16, MAP1LC3A, MAP3K11, MAP3K2, MAP3K20, MAP4K1, MAP4K2, MAP4K3, MAP4K4, MAP7D3, MAP9, MAPKAP1, MARCKS, MARCKSL1, MARK1, MARK2, MARK3, MAST2, MATR3, MBD4, MBP, MELK,
METAP2, MFF, MGA, MIA2, MICAL3, MIIP, MINDY4, MINK1, MKI67, MLLT3, MLPH, MLXIPL, MMACHC, MMP1, MOB3A, MPP1, MRTFA, MSANTD4, MSH2, MTCL1, MTCL2, MTMR10, MTUS1, MVB12A, MYBPC3,
MYCT1, MYD88, MYG1, MYH1, MYH2, MYH3, MYH4, MYH6, MYH7, MYH8, MYL9, MYO10, MYO18A, MYO3A, MYO7B, MYO9B, MYOF, MZF1, NADK, NAV1, NCAPH, NCAPH2, NCOR1, NDUFB7, NEB,
NEBL, NECTIN4, NET1, NEU3, NF1, NFATC2IP, NFE2L2, NFKB1, NHERF1, NHS, NHSL1, NHSL2, NHSL3, NIFK, NIT2, NLRP3, NOL8, NOP2, NOP56, NOPCHAP1, NOS3, NSD2, NSMCE4A, NUDC, NUMB,
NUMBL, NUP93, NVL, OCRL, OGT, ORC1, OSBPL10, OSBPL11, OSBPL5, OXR1, PAK3, PAK4, PANK4, PARD3, PARN, PARVA, PARVB, PATJ, PBRM1, PCF11, PCLO, PCM1, PCNX1, PDE3A, PDE3B,
PDE4A, PDE4B, PDE4C, PDE4D, PDE7A, PDE7B, PDPK1, PDS5B, PDZD2, PELI1, PFKFB2, PFKM, PFKP, PGD, PHF14, PHF2, PHF3, PHKB, PI4KA, PIGB, PIK3AP1, PIK3R5, PIN1, PIP5K1A, PIP5K1C,
PITPNM2, PITPNM3, PKP1, PLCG1, PLCL1, PLCL2, PLD1, PLEKHA3, PLEKHA7, PLEKHG4, PLIN1, PLK1, PLPP6, PLS3, PLXNA3, PML, POR, POU2F1, POU2F3, POU5F1, PPARGC1A, PPHLN1, PPIL4, PPP1R12A, PPP1R12B,
PPP1R12C, PPP1R13B, PPP1R3D, PPP1R3E, PPP1R3G, PPP1R8, PPP2R5A, PPP2R5C, PPP2R5D, PPP6R3, PRC1, PRDM2, PREX1, PRICKLE2, PRKAG2, PRKAR1B, PRKCA, PRKCB, PRKCQ, PRKD1, PRKD2, PRKD3, PRKDC, PROSER2, PRPSAP2,
PRR12, PTPDC1, PTPN14, PTPRU, PTTG1, PYGO2, QARS1, R3HDM1, RAB11FIP1, RAB18, RAB42, RACGAP1, RAD9A, RAF1, RALA, RALBP1, RALGAPA2, RALY, RAN, RANBP3, RAP1A, RAP1B, RAP1GAP2, RAPGEF2, RAPGEF6,
RAPH1, RARA, RASAL2, RASGRP2, RASSF1, RB1, RBBP6, RBM15B, RBM28, RBM34, RBM39, REEP3, REEP4, REM2, REPS1, REPS2, REV1, REV3L, RGS18, RHBDF1, RHOA, RHPN2, RIC1, RIF1, RIN2,
RIPOR2, RIPOR3, RNF10, RNF111, RPL27A, RPL31, RPL5, RPL7, RPL7L1, RPRD2, RPS6, RPS6KA1, RPS6KA2, RPS6KA3, RPS6KA4, RPS6KA5, RPS6KA6, RPTOR, RRAD, RRP1B, RSBN1, RSRC1, RTKN, RUBCN, RUFY1,
RUNDC3A, RUNX2, RUNX3, RUVBL2, RWDD2B, S1PR1, SACK1B, SACK1H, SAMSN1, SASH3, SCAF1, SCN5A, SEC23A, SELENON, SEMA6A, SEMA6B, SENP2, SENP7, SETD1A, SETD2, SF1, SFXN5, SGO1, SGO2, SGPL1,
SGTB, SH3BP2, SH3PXD2A, SH3RF1, SH3RF3, SHANK3, SHC1, SHROOM3, SIPA1L1, SKAP2, SLA, SLAIN2, SLC14A2, SLC18B1, SLC1A3, SLC26A4, SLC39A7, SLC4A4, SLC66A2, SLC8B1, SLK, SLX4, SMARCAD1, SMARCB1, SMTNL2,
SNIP1, SNRPA1, SNX17, SON, SOWAHB, SPATS2, SPATS2L, SPEG, SPEN, SPHK2, SPIN1, SPIRE1, SPIRE2, SPN, SRF, SRGAP2, SRRM2, SRSF1, SRSF10, SRSF2, SRSF3, SRSF6, SRSF7, SSH1, SSH3,
STAG2, STAR, STARD13, STARD8, STIM1, STK10, STK11, STK24, STK25, STK26, STK3, STK32C, STX12, STX1A, STX6, SUCLG1, SUCO, SUPT16H, SUPT6H, SYK, SYNE2, SYNE4, SYNJ1, SYNM, SYT6,
SYTL1, SYTL2, TACC2, TACC3, TAL1, TANC1, TASOR, TBC1D1, TBC1D10C, TBC1D22B, TBC1D4, TBC1D5, TBC1D7, TCF20, TDRD3, TERF2IP, TERT, TFAP2A, TFB1M, TFE3, TFEB, THOP1, TIAM1, TIMELESS, TIPE2,
TKFC, TLN1, TMEM131, TMEM201, TMPO, TNFRSF11A, TNIK, TNNI3, TOR4A, TP53, TP53BP1, TP53BP2, TP53RK, TRA2A, TRA2B, TRAK1, TRAPPC14, TRIM17, TRIM65, TRIO, TROAP, TRPC1, TRPM2, TRPS1, TRPV1,
TTF1, TTN, TUSC2, TUT7, TWIST1, U2SURP, UBE2J1, UBE2O, UBR5, UCKL1, UNC119B, UNC45A, USP13, USP34, USP35, UTP20, UVRAG, VIPR2, VPS50, VPS51, VTI1B, WARS1, WASHC2A, WASHC2C, WDHD1,
WDR62, WDR81, WIPF2, WNK1, WNK2, WNK4, WWC1, XRCC6, ZBTB21, ZBTB44, ZC3H11A, ZC3H13, ZC3HAV1, ZCCHC17, ZDHHC5, ZFC3H1, ZFP36L1, ZFP36L2, ZFP90, ZMYM4, ZNF106, ZNF185, ZNF212, ZNF318, ZNF395,
ZNF462, ZNF561, ZNF622, ZRANB1
